18427120-DataS4
Homo sapiens, Harmonizome dataset GeneSigDB Published Gene Signatures

Study: PMID:18427120
Link: http://genesigdb.org/genesigdb/signaturedetail.jsp?signatureId=18427120-DataS4
Set type: PubMedID
Association: gene-PubMedID associations by PubMedID of publication reporting gene signature
Measurement: association by data aggregation

Genes (375):
ABCE1, ACSL1, ADGRG6, ANLN, ANP32E, ARHGAP11A, ARHGAP19, ASF1B, ASPM, ATAD2, ATF3, AUNIP, AURKA, AURKB, BCAT1, BHLHE40, BIRC5, BLM, BMP7, BORA, BRCA1, BUB1, BUB1B, C1S, CAD,
CALR3, CASP3, CBL, CCN3, CCNA2, CCNB1, CCNB2, CCNE2, CCNF, CCSAP, CDC20, CDC25B, CDC25C, CDC45, CDC6, CDC7, CDCA2, CDCA3, CDCA5, CDCA7, CDCA8, CDKN2D, CDKN3, CDON, CENPA,
CENPE, CENPF, CENPH, CENPI, CENPU, CEP192, CHEK1, CHEK2, CHKA, CHST8, CIRBP, CKAP2, CKS2, CLSPN, CMC2, CP, CRIM1, CTSE, DCAF7, DCK, DCTD, DCTPP1, DDIT3, DDIT4, DDX17,
DEPDC1B, DEPP1, DHFR, DHODH, DHPS, DIPK2A, DIXDC1, DLEU2, DLGAP5, DNA2, DNAAF2, DNAAF4, DNAJC9, DNMT1, DPP7, DTL, DUSP1, E2F8, ECT2, ENPP2, EPS8, ESCO2, ESPL1, ETV4, ETV5,
EVI2A, EXO1, EYA2, EZH2, FAM111A, FAM13B, FANCD2, FAS, FBLIM1, FBXO28, FBXO5, FEN1, FIGNL1, FOS, FOSB, FOSL2, FOXC1, FOXM1, FOXN3, FOXP1, FSAF1, FXYD5, FZD2, GADD45A, GALNT7,
GATM, GCAT, GDPD2, GDPD3, GHR, GMFB, GMNN, GNAQ, GNB4, GSR, GTF2E2, H1-2, H2AC25, H2BC4, H6PD, HAO1, HAUS6, HELLS, HERPUD1, HEXB, HIPK2, HJURP, HMGA1, HMGB2, HMMR,
HS6ST1, HSPA4L, ID1, IDI1, IKBKG, IL18RAP, IL24, INCENP, IRX3, ITGB5, ITGB7, KARS1, KCNK2, KCNT1, KIF11, KIF18A, KIF20A, KIF20B, KIF22, KIF23, KIF2C, KIFC1, KLF4, KLHL24, KMT2E,
KNTC1, KPNA2, LAMP2, LAT2, LECT2, LIG1, LIPG, LMNA, LRP8, LSM4, LSM6, LTBP1, MAD2L1, MAP1LC3A, MASTL, MCM2, MCM3, MCM4, MCM5, MCM6, MCM7, MELK, METTL27, MGME1, MIMS2,
MIR106B, MIS18A, MKI67, MLANA, MLKL, MLPH, MMP10, MMP3, MRE11, MRNIP, MSRB3, MTFR2, MTHFR, MTM1, MXRA8, MYH1, MYLIP, NANS, NASP, NCAPD2, NCAPG2, NCAPH, NDC1, NDC80, NDRG4,
NEDD4L, NEIL3, NEK2, NFE2L2, NFIL3, NFKBIE, NME1, NME1-NME2, NPTXR, NQO2, NSD2, NUAK1, NUBP1, NUP107, NUP133, NUP205, NUP93, NUSAP1, OGN, ORC6, PALS2, PARM1, PAWR, PBK, PBXIP1,
PCLAF, PCOLCE2, PDGFC, PER2, PFDN5, PHEX, PHYH, PIGA, PIMREG, PINK1, PLEK2, PLK1, PLK4, PNRC1, POLD1, POLE, POLE2, POSTN, PRC1, PRIM1, PRKG2, PROCR, PRXL2C, PSAT1, PTGDS,
PTPRR, PTTG1, RAB6B, RACGAP1, RAD18, RAD51, RAD51AP1, RANGAP1, RBL1, RBM14, RCC1, RFC4, RFC5, RHOQ, RHOQP2, RNFT1, RPA2, RPL22, RPL37A, RRM1, RRM2, SACK1D, SASS6, SCARB1, SDF4,
SEMA3B, SEMA3C, SERPINB2, SESN2, SESN3, SGK2, SGO1, SGO2, SHCBP1, SKA1, SKP2, SLC1A4, SLC25A24, SLC30A1, SLC39A10, SLCO4A1, SMC2, SMC4, SNX13, SORL1, SPAG5, SPC25, SPCS3, SRF, STEAP1,
STMN1, STN1, SULF2, SUV39H1, SUV39H2, SYNE3, SYNPO, TACC3, TCN2, TGFBR1, TIAM1, TIGAR, TIMELESS, TK1, TLE4, TMEM209, TNFRSF1B, TOMM7, TOP2A, TOPBP1, TPX2, TRIB3, TRIM54, TRIM59, TRIP13,
TROAP, TTK, TUBE1, TXNIP, UACA, UBA7, UBE2C, UBE2T, UGDH, UHRF1, UMPS, UNC5B, USP1, USP9X, VLDLR, VSIR, WDHD1, WIZ, WWP2, XPO1, YPEL3, ZBTB10, ZDHHC2, ZFP36, ZWILCH
